Gene list: GOBP_CARBOXYLIC_ACID_TRANSMEMBRANE_TRANSPORT
Species: Homo sapiens
Database: MSigDB 2026.2.Hs, GO biological process
Description: carboxylic acid transmembrane transport
Exact source: GO:1905039

Members (150):
TTYH1, SLC16A4, SLC6A8, UCP2, SLC16A14, SLC26A7, SLC25A12, SLC66A1LP, LRRC8C, SLC17A8, SLC23A2, SLC1A5, SLC22A2, SLC2A1, SLC43A1, CLTRN, AKT2, EMB, SLC38A5, ITGB1, LRP2, SLC19A1, SLC7A7, TMEM44, SLC25A2,
SLC16A11, TTYH3, SLC36A2, SLC16A9, ARL6IP1, AKT1, RGS2, TSPO2, SLC17A5, SLC38A10, SLC7A6, ABCB1, SLC3A2, SLC6A9, SLC23A1, TNF, RGS4, SLC1A6, SLC16A7, SLC16A1, SLC6A14, ARL6IP5, ABCD4, SLC5A12, SLC1A1,
SLC25A35, SLC17A6, CPT1B, CD36, SLC38A9, SLC25A22, ABCD1, SLC13A2, SLC27A1, SLC6A20, CPT1A, SLC38A3, SLC38A1, SLC38A11, SLC5A8, ABCC1, THBS1, ACACB, SLC7A2, SLC38A8, SLC46A1, SLC7A1, SLC38A2, SLC13A3, PER2,
SLC25A26, SLC7A3, SLC35D1, SLC13A5, SLC38A4, SLC6A17, SFXN1, SLC16A12, SLC7A5P1, SLC36A4, MPC1L, LRRC8B, SLC16A8, SLC25A20, CPT2, SLC1A4, SLC15A4, NTSR1, SLC7A9, SLC66A1, SLC7A11, SLC43A2, SLC6A5, SLC6A15, LRRC8E,
SLC3A1, SLC7A10, SLC36A3, TTYH2, SLC47A1, ABCD2, SLC16A3, SFXN2, SLC38A6, SLC35D2, SLC1A7, SLC25A11, LRRC8D, SLC25A29, SLC25A1, SLC7A5P2, ATP1A2, SFXN3, ABCD3, SLC25A13, SLC7A4, SLC25A15, MFSD12, SLC25A21, SLC17A7,
SLC1A2, SLC5A6, IRS2, THRSP, SLC7A8, ACE2, SLC6A13, MPC2, SLC25A38, SLC36A1, SLC7A13, SLC22A9, ACSL5, CLN3, ABCC5, SLC25A45, SLC25A10, ACSL1, SLC6A7, MPC1, SLC25A18, SLC1A3, SLC7A5, PRAF2, LRRC8A
